Gene set: PMC10290283-biol-2022-0622-sm3.pdf-331-PGR PGR
Species: Homo sapiens
Database: Enrichr library Rummagene transcription factors
Study: PMC10290283
Set type: gene sets mined from supplementary tables of open-access papers
Resource: https://rummagene.com/

Genes (40):
ACE2, ACTR6, AIPL1, AP1M1, BEX1, BEX2, BHLHE41, CHD5, CPNE7, CSRNP2, DPY19L1, FNBP1L, FOXD2, FOXD4, FOXD4L1, FOXD4L3, FOXD4L4, FOXD4L5, FOXD4L6, GFM1, GJA4, HDGF, IFNK, IL15RA, INSYN2B,
KCTD2, KLHL41, MCRIP1, MRPL53, PACSIN3, POLR3A, RCCD1, SHE, SIRT3, SLC26A8, SLC6A12, SNCAIP, TAFA5, TSHZ2, WNK4
